Organism: Mus musculus
Source: miEAA, KEGG mature

microRNAs (295):
mmu-miR-302d-3p, mmu-miR-511-3p, mmu-miR-6998-3p, mmu-let-7b-5p, mmu-miR-694, mmu-miR-295-3p, mmu-miR-1199-5p, mmu-miR-103-3p, mmu-miR-509-5p, mmu-miR-672-3p, mmu-miR-31-5p, mmu-miR-142a-3p, mmu-miR-144-3p, mmu-miR-1970, mmu-miR-101b-3p, mmu-miR-546, mmu-miR-706, mmu-miR-343, mmu-miR-467g, mmu-miR-3108-5p, mmu-miR-362-5p, mmu-miR-24-3p, mmu-miR-1896, mmu-miR-466f-5p, mmu-miR-210-3p,
mmu-miR-1929-5p, mmu-miR-669a-3-3p, mmu-miR-320-3p, mmu-miR-19b-3p, mmu-miR-669m-3p, mmu-miR-488-3p, mmu-miR-3069-3p, mmu-miR-1946b, mmu-miR-374b-5p, mmu-miR-145a-5p, mmu-miR-541-5p, mmu-miR-1a-3p, mmu-miR-449a-5p, mmu-miR-3095-5p, mmu-miR-1969, mmu-miR-7025-5p, mmu-miR-1954, mmu-miR-126a-3p, mmu-miR-1224-5p, mmu-miR-669m-5p, mmu-miR-1903, mmu-miR-466o-3p, mmu-miR-298-5p, mmu-miR-449b, mmu-miR-335-3p,
mmu-miR-3078-5p, mmu-miR-211-5p, mmu-miR-190a-5p, mmu-miR-877-5p, mmu-miR-125b-5p, mmu-miR-3065-5p, mmu-miR-3076-5p, mmu-miR-5098, mmu-miR-3093-3p, mmu-miR-654-3p, mmu-miR-150-5p, mmu-miR-669k-3p, mmu-miR-1191b-3p, mmu-miR-302b-3p, mmu-miR-1194, mmu-miR-297b-3p, mmu-miR-7013-3p, mmu-miR-143-3p, mmu-miR-330-5p, mmu-miR-5123, mmu-miR-7229-3p, mmu-miR-20a-5p, mmu-miR-532-5p, mmu-miR-692, mmu-miR-466a-5p,
mmu-miR-126a-5p, mmu-miR-471-3p, mmu-miR-326-3p, mmu-miR-200b-3p, mmu-miR-880-3p, mmu-miR-151-3p, mmu-miR-1b-5p, mmu-miR-669n, mmu-miR-34a-5p, mmu-miR-762, mmu-miR-760-3p, mmu-miR-466f-3p, mmu-miR-599, mmu-miR-148a-3p, mmu-miR-376c-3p, mmu-miR-429-3p, mmu-miR-3067-5p, mmu-miR-297a-5p, mmu-miR-205-5p, mmu-miR-297b-5p, mmu-miR-200c-3p, mmu-miR-381-3p, mmu-miR-344f-3p, mmu-miR-194-5p, mmu-miR-543-3p,
mmu-miR-101a-3p, mmu-miR-344g-5p, mmu-miR-743a-3p, mmu-miR-30d-5p, mmu-miR-344e-3p, mmu-miR-697, mmu-miR-668-3p, mmu-miR-410-3p, mmu-miR-125a-3p, mmu-miR-3064-5p, mmu-miR-105, mmu-miR-466a-3p, mmu-miR-466d-5p, mmu-miR-181a-5p, mmu-miR-34b-3p, mmu-miR-669a-3p, mmu-miR-5101, mmu-miR-3100-5p, mmu-miR-1894-5p, mmu-miR-3082-5p, mmu-miR-363-5p, mmu-miR-339-5p, mmu-miR-466i-5p, mmu-miR-27a-3p, mmu-miR-146a-3p,
mmu-miR-1946a, mmu-miR-3572-3p, mmu-miR-146b-5p, mmu-miR-140-5p, mmu-miR-10b-5p, mmu-miR-324-5p, mmu-miR-466e-3p, mmu-miR-290a-5p, mmu-miR-3062-5p, mmu-miR-384-5p, mmu-miR-452-3p, mmu-miR-758-3p, mmu-miR-151-5p, mmu-miR-669c-5p, mmu-miR-1187, mmu-miR-511-5p, mmu-miR-882, mmu-miR-874-3p, mmu-miR-3079-5p, mmu-miR-3085-3p, mmu-miR-344-3p, mmu-miR-10a-5p, mmu-miR-7042-5p, mmu-miR-3474, mmu-miR-466l-3p,
mmu-miR-294-3p, mmu-miR-3964, mmu-miR-148b-3p, mmu-miR-3104-3p, mmu-miR-380-3p, mmu-miR-130b-3p, mmu-miR-93-5p, mmu-miR-292a-5p, mmu-miR-669f-3p, mmu-miR-17-5p, mmu-miR-328-3p, mmu-miR-1958, mmu-miR-301a-3p, mmu-miR-466n-5p, mmu-miR-3089-3p, mmu-miR-155-5p, mmu-miR-876-5p, mmu-miR-669c-3p, mmu-miR-5121, mmu-miR-27b-3p, mmu-miR-466j, mmu-miR-1898, mmu-miR-5626-3p, mmu-miR-124-3p, mmu-miR-369-3p,
mmu-miR-590-3p, mmu-miR-30e-5p, mmu-miR-342-3p, mmu-miR-146a-5p, mmu-miR-139-3p, mmu-miR-1192, mmu-miR-186-5p, mmu-miR-669b-5p, mmu-miR-134-5p, mmu-miR-665-3p, mmu-miR-301b-3p, mmu-miR-539-5p, mmu-miR-5046, mmu-miR-466p-5p, mmu-miR-7a-5p, mmu-miR-675-3p, mmu-miR-139-5p, mmu-miR-494-3p, mmu-miR-338-5p, mmu-miR-669o-3p, mmu-miR-451a, mmu-miR-30a-5p, mmu-miR-466q, mmu-miR-324-3p, mmu-miR-1933-3p,
mmu-miR-466d-3p, mmu-miR-3473a, mmu-miR-3091-3p, mmu-miR-362-3p, mmu-miR-5135, mmu-miR-539-3p, mmu-miR-582-5p, mmu-miR-466b-3p, mmu-miR-370-3p, mmu-miR-1912-3p, mmu-miR-1198-5p, mmu-miR-759, mmu-miR-467f, mmu-miR-425-5p, mmu-miR-1195, mmu-miR-1258-5p, mmu-miR-302a-3p, mmu-miR-3092-3p, mmu-miR-291a-3p, mmu-miR-30c-5p, mmu-miR-466h-3p, mmu-miR-3089-5p, mmu-miR-744-5p, mmu-miR-9-5p, mmu-miR-466k,
mmu-miR-466c-3p, mmu-miR-15a-5p, mmu-miR-466m-3p, mmu-miR-149-5p, mmu-miR-741-3p, mmu-miR-30b-5p, mmu-miR-26a-5p, mmu-miR-3074-2-3p, mmu-miR-5127, mmu-miR-7650-3p, mmu-miR-669h-3p, mmu-miR-323-3p, mmu-miR-449c-5p, mmu-miR-129-5p, mmu-miR-3093-5p, mmu-miR-872-5p, mmu-miR-297c-5p, mmu-miR-673-5p, mmu-miR-3061-3p, mmu-miR-7018-5p, mmu-miR-7b-5p, mmu-miR-223-3p, mmu-miR-133a-3p, mmu-miR-7220-5p, mmu-miR-466h-5p,
mmu-miR-106a-5p, mmu-miR-466n-3p, mmu-miR-142a-5p, mmu-miR-764-5p, mmu-miR-873a-5p, mmu-miR-185-5p, mmu-miR-208a-5p, mmu-miR-378a-3p, mmu-miR-466m-5p, mmu-miR-377-3p, mmu-miR-3086-3p, mmu-miR-742-3p, mmu-miR-34b-5p, mmu-miR-130a-3p, mmu-miR-466p-3p, mmu-miR-5110, mmu-miR-499-5p, mmu-miR-200a-3p, mmu-miR-3967, mmu-miR-204-5p, mmu-miR-495-3p, mmu-miR-122-5p, mmu-miR-466i-3p, mmu-miR-34c-5p, mmu-miR-344d-3p,
mmu-miR-878-5p, mmu-miR-219a-5p, mmu-miR-3473c, mmu-miR-804, mmu-miR-743b-3p, mmu-miR-340-5p, mmu-miR-199a-5p, mmu-miR-686, mmu-miR-136-5p, mmu-miR-3095-3p, mmu-miR-329-3p, mmu-miR-672-5p, mmu-miR-2861, mmu-miR-1936, mmu-miR-1197-3p, mmu-miR-466l-5p, mmu-miR-152-3p, mmu-miR-466e-5p, mmu-miR-709, mmu-miR-802-5p

microRNA set: Axon guidance
